Organism: Xenopus tropicalis
Source: Gene Ontology annotations
Aspect: cellular component
Evidence codes: IBA biological aspect of ancestor

Genes annotated directly (1):
- cd44 (CD44 molecule (IN blood group)): part of, IBA

GO term: macrophage migration inhibitory factor receptor complex
A protein complex that binds macrophage migration inhibitory factor. Comprises CD74 and CD44 cell surface proteins.
Identifier: GO:0035692
Parent terms: is a signaling receptor complex
